Organism: Homo sapiens
Source: TFLink, small- and large-scale evidence (part 3 of 3)

Targets, continued:
RBM14, RBM15, RBM15B, RBM17, RBM18, RBM19, RBM22, RBM25, RBM26, RBM27, RBM28, RBM3, RBM33, RBM34, RBM38, RBM39, RBM4, RBM42, RBM43, RBM45, RBM48, RBM4B, RBM5, RBM7, RBM8A,
RBMS2, RBMS3, RBMX, RBMXL1, RBP5, RBPJ, RBSN, RC3H1, RCBTB2, RCC1, RCC1L, RCC2, RCCD1, RCE1, RCHY1, RCL1, RCOR1, RCOR3, RCSD1, RDH10, RDH13, RECQL5, REDIC1, REEP3, REEP6,
REL, RELA, RELB, RELCH, RELL1, RELN, RELT, REPIN1, REPS1, RERE, RERG, RESF1, REST, RETSAT, REV1, REV3L, REX1BD, REXO1, REXO4, REXO5, RFC1, RFC2, RFC3, RFESD, RFFL,
RFK, RFT1, RFTN1, RFWD3, RFX1, RFX2, RFX3, RFX5, RFX7, RFXANK, RGCC, RGL1, RGL2, RGMB, RGPD8, RGS10, RGS12, RGS14, RGS16, RGS2, RGS20, RGS3, RGS5, RGS9, RHAG,
RHBDD1, RHBDD2, RHBDD3, RHBDF1, RHBDF2, RHBDL1, RHBDL2, RHCE, RHEB, RHOBTB3, RHOC, RHOF, RHOG, RHOH, RHOQ, RHOT1, RHOV, RIBC1, RIC1, RIC8B, RICTOR, RIDA, RIF1, RIGI, RILP,
RILPL2, RIMBP3, RIMOC1, RIMS3, RING1, RINL, RINT1, RIOK1, RIOK2, RIOK3, RIOX1, RIPK1, RIPK2, RIPOR1, RIPOR3, RITA1, RLF, RLIM, RMC1, RMDN2, RMDN3, RMI1, RMI2, RMND1, RMP64,
RNASE11, RNASE12, RNASE4, RNASEH1, RNASEH2C, RNASEK, RNASEK-C17orf49, RNASEL, RND2, RNF10, RNF103, RNF11, RNF111, RNF113A, RNF114, RNF115, RNF121, RNF125, RNF130, RNF138, RNF139, RNF14, RNF141, RNF145, RNF146,
RNF149, RNF151, RNF157, RNF166, RNF168, RNF182, RNF185, RNF187, RNF19A, RNF20, RNF207, RNF213, RNF214, RNF215, RNF216, RNF217, RNF220, RNF26, RNF31, RNF32, RNF34, RNF38, RNF4, RNF41, RNF43,
RNF44, RNF5, RNF6, RNF7, RNFT1, RNFT2, RNGTT, RNMT, RNPEP, RNPEPL1, RNPS1, RO60, ROCK1, ROGDI, ROM1, ROMO1, ROPN1L, RPA1, RPA2, RPAP2, RPAP3, RPE, RPF1, RPIA, RPL10A,
RPL11, RPL12, RPL13, RPL13A, RPL14, RPL15, RPL17, RPL17-C18orf32, RPL18, RPL19, RPL22, RPL23, RPL23A, RPL24, RPL26, RPL26L1, RPL27, RPL29, RPL30, RPL31, RPL32, RPL34, RPL35, RPL35A, RPL36A,
RPL36A-HNRNPH2, RPL36AL, RPL37, RPL38, RPL39, RPL3L, RPL41, RPL5, RPL6, RPL7A, RPL7L1, RPL8, RPL9, RPLP0, RPLP1, RPLP2, RPN1, RPN2, RPP14, RPP21, RPP25L, RPP30, RPP40, RPRD1A, RPRD1B,
RPRD2, RPS10, RPS10-NUDT3, RPS12, RPS13, RPS14, RPS15, RPS15A, RPS16, RPS17, RPS18, RPS19, RPS19BP1, RPS2, RPS20, RPS23, RPS24, RPS25, RPS26, RPS27, RPS27L, RPS28, RPS29, RPS3, RPS3A,
RPS4X, RPS6, RPS6KA5, RPS6KB2, RPS6KC1, RPS7, RPS8, RPS9, RPTOR, RPUSD2, RPUSD4, RRAGA, RRAGC, RRAS, RRBP1, RREB1, RRM1, RRM2, RRM2B, RRN3, RRP12, RRP15, RRP1B, RRP8, RRS1,
RSBN1, RSBN1L, RSF1, RSL1D1, RSL24D1, RSPH3, RSPH4A, RSPH6A, RSPRY1, RSRC2, RSRP1, RSU1, RTBDN, RTCA, RTEL1, RTEL1-TNFRSF6B, RTF1, RTF2, RTKN, RTL10, RTL8A, RTN3, RTN4, RTN4RL2, RTRAF,
RTTN, RUBCN, RUFY1, RUFY2, RUFY4, RUNDC1, RUNX1T1, RUSC1, RUSC2, RUSF1, RUVBL1, RWDD1, RWDD2A, RWDD4, RXFP3, RXRA, RXRB, RXYLT1, RYBP, RYK, RYR1, S100A1, S100A11, S100A13, S100A2,
S100PBP, S100Z, S1PR2, S1PR5, SAAL1, SAC3D1, SACK1A, SACK1D, SACK1E, SACM1L, SAE1, SAFB, SALL2, SAMD10, SAMD14, SAMD4A, SAMD4B, SAMTOR, SANBR, SAP18, SAP30, SAP30BP, SAP30L, SAR1A, SARAF,
SARM1, SART1, SART3, SASS6, SAT1, SAT2, SAV1, SAXO1, SAXO2, SAXO5, SBK3, SBNO1, SBNO2, SCAF1, SCAF11, SCAF4, SCAF8, SCAI, SCAMP1, SCAMP2, SCAMP3, SCAMP4, SCAMP5, SCAND3, SCAP,
SCAPER, SCARB1, SCARB2, SCCPDH, SCFD1, SCFD2, SCG3, SCG5, SCIN, SCLT1, SCLY, SCML2, SCN1A, SCN9A, SCNM1, SCO2, SCPEP1, SCRN2, SCRN3, SCYL2, SCYL3, SDAD1, SDCBP2, SDCCAG8, SDE2,
SDF2, SDF2L1, SDHAF1, SDHAF2, SDHAF3, SDHC, SDHD, SDR39U1, SDSL, SEC11A, SEC11C, SEC13, SEC14L1, SEC16A, SEC22B, SEC22C, SEC23A, SEC23B, SEC23IP, SEC24A, SEC24C, SEC24D, SEC31A, SEC61A1, SEC61A2,
SEC61B, SEC62, SEC63, SECISBP2, SECISBP2L, SECTM1, SEH1L, SEL1L3, SELENBP1, SELENOF, SELENOH, SELENOI, SELENOK, SELENOW, SELL, SEM1, SEMA3B, SEMA4A, SEMA4B, SEMA4D, SEMA4F, SEMA6A, SEMA7A, SENP1, SENP3,
SENP3-EIF4A1, SENP5, SENP7, SEPHS1, SEPHS2, SEPSECS, SEPTIN1, SEPTIN11, SEPTIN2, SEPTIN6, SEPTIN7, SEPTIN8, SEPTIN9, SERAC1, SERBP1, SERINC1, SERINC3, SERINC4, SERINC5, SERP1, SERPINB1, SERPINB6, SERPINB9, SERPINF1, SERPINH1,
SERPINI1, SERTAD1, SERTAD2, SERTAD3, SESN1, SESN2, SETD1A, SETD1B, SETD2, SETD3, SETD4, SETD5, SETD6, SETD9, SETDB1, SETDB2, SF1, SF3A2, SF3A3, SF3B1, SF3B2, SF3B3, SF3B4, SF3B5, SF3B6,
SFI1, SFPQ, SFR1, SFT2D1, SFT2D2, SFT2D3, SFTA2, SFXN2, SFXN5, SGF29, SGK3, SGMS1, SGO1, SGSM1, SGSM2, SGSM3, SGTA, SGTB, SH2B1, SH2B2, SH2B3, SH2D2A, SH2D4B, SH3BP1, SH3BP5L,
SH3GL1, SH3GLB1, SH3GLB2, SH3YL1, SHB, SHBG, SHC1, SHC4, SHCBP1, SHF, SHISA5, SHLD2, SHLD3, SHOC2, SHOX2, SHROOM1, SIAH2, SIGLEC6, SIGLECL1, SIK3, SIKE1, SIL1, SIN3B, SINHCAF, SIPA1,
SIRAL1, SIRAL2, SIRT1, SIRT2, SIRT3, SIRT4, SIRT5, SIRT6, SIRT7, SIVA1, SIX5, SKA1, SKA2, SKIC2, SKIC3, SKIC8, SKIDA1, SKIL, SKP1, SKP2, SLAIN1, SLAIN2, SLAMF6, SLBP, SLC10A3,
SLC10A4, SLC10A7, SLC11A2, SLC12A2, SLC12A9, SLC13A3, SLC14A1, SLC14A2, SLC16A1, SLC16A11, SLC16A13, SLC16A5, SLC16A6, SLC17A5, SLC17A7, SLC18B1, SLC19A2, SLC1A5, SLC20A1, SLC22A23, SLC22A4, SLC22A5, SLC23A1, SLC24A1, SLC25A1,
SLC25A11, SLC25A12, SLC25A13, SLC25A14, SLC25A16, SLC25A19, SLC25A20, SLC25A21, SLC25A28, SLC25A3, SLC25A32, SLC25A33, SLC25A35, SLC25A36, SLC25A37, SLC25A38, SLC25A39, SLC25A40, SLC25A42, SLC25A43, SLC25A44, SLC25A51, SLC25A53, SLC25A6, SLC26A11,
SLC26A2, SLC26A4, SLC26A6, SLC26A8, SLC27A1, SLC27A4, SLC29A1, SLC29A2, SLC29A3, SLC2A1, SLC2A12, SLC2A3, SLC2A4, SLC2A8, SLC30A1, SLC30A6, SLC30A7, SLC30A9, SLC31A1, SLC31A2, SLC33A1, SLC33A2, SLC34A1, SLC35A2, SLC35A4,
SLC35A5, SLC35B1, SLC35B2, SLC35B3, SLC35D1, SLC35D2, SLC35D4, SLC35E1, SLC35E2A, SLC35E2B, SLC35E3, SLC35E4, SLC35F5, SLC35F6, SLC35H1, SLC36A1, SLC36A4, SLC37A2, SLC38A12, SLC38A2, SLC38A5, SLC38A6, SLC38A8, SLC39A10, SLC39A11,
SLC39A3, SLC39A6, SLC39A7, SLC39A8, SLC3A2, SLC40A1, SLC41A2, SLC43A1, SLC43A2, SLC43A3, SLC44A1, SLC45A2, SLC45A4, SLC49A4, SLC4A1AP, SLC4A2, SLC4A5, SLC4A8, SLC50A1, SLC5A11, SLC5A2, SLC5A6, SLC60A1, SLC60A2, SLC61A1,
SLC66A3, SLC67A2, SLC6A19, SLC6A6, SLC71A1, SLC71A3P, SLC75A1, SLC7A11, SLC7A6, SLC7A7, SLC8A2, SLC9A1, SLC9A5, SLC9A6, SLC9A8, SLC9B1, SLCO1A2, SLCO2B1, SLCO5A1, SLF1, SLF2, SLFN12L, SLIRP, SLITRK5, SLK,
SLMAP, SLTM, SLU7, SLX4, SLX4IP, SLX9, SMAD2, SMAD7, SMAP2, SMARCA2, SMARCA5, SMARCAD1, SMARCAL1, SMARCC1, SMARCC2, SMARCD1, SMARCD2, SMC1A, SMC2, SMC3, SMC4, SMCHD1, SMCO1, SMCO4, SMG1,
SMG5, SMG6, SMG7, SMG8, SMG9, SMIM10, SMIM10L1, SMIM12, SMIM13, SMIM14, SMIM15, SMIM19, SMIM20, SMIM22, SMIM26, SMIM29, SMIM30, SMIM33, SMIM8, SMNDC1, SMOX, SMPD1, SMPD2, SMPD4, SMTN,
SMU1, SMURF2, SMYD2, SMYD5, SNAI1, SNAI2, SNAI3, SNAP23, SNAP29, SNAPC2, SNAPC5, SND1, SNF8, SNIP1, SNPH, SNRK, SNRNP200, SNRNP25, SNRNP27, SNRNP35, SNRNP48, SNRNP70, SNRPA, SNRPA1, SNRPB,
SNRPB2, SNRPC, SNRPD1, SNRPD3, SNRPE, SNRPG, SNTA1, SNTB2, SNUPN, SNX1, SNX13, SNX14, SNX15, SNX17, SNX2, SNX22, SNX25, SNX29, SNX3, SNX30, SNX33, SNX4, SNX5, SNX8, SOAT1,
SOCS1, SOCS2, SOCS3, SOCS4, SOCS5, SOCS7, SOD1, SOHLH2, SON, SORBS1, SORBS3, SORT1, SOS1, SOS2, SOX12, SOX18, SOX6, SOX7, SP1, SP140L, SP2, SP3, SP4, SP5, SP7,
SP8, SP9, SPACA5, SPACA6, SPAG17, SPAG4, SPAG5, SPAG7, SPAG8, SPAG9, SPAST, SPATA1, SPATA2, SPATA24, SPATA2L, SPATA4, SPATA7, SPATS2L, SPDYC, SPECC1, SPEG, SPEN, SPESP1, SPG11, SPG21,
SPG7, SPHK1, SPHK2, SPI1, SPIDR, SPIN2B, SPIN4, SPINDOC, SPINK13, SPINK4, SPINT2, SPIRE2, SPMIP8, SPN, SPNS1, SPOCD1, SPOP, SPOPL, SPPL2A, SPPL2B, SPRED1, SPRED2, SPRED3, SPRING, SPRY1,
SPRY3, SPRY4, SPRYD4, SPRYD7, SPSB2, SPSB3, SPTA1, SPTAN1, SPTBN2, SPTBN4, SPTLC1, SPTSSA, SPTY2D1, SQSTM1, SRA1, SRC, SRCAP, SRCIN1, SRD5A1, SRD5A3, SREBF1, SREBF2, SREK1IP1, SRF, SRFBP1,
SRGAP3, SRGN, SRM, SRP14, SRP19, SRP54, SRP68, SRP72, SRP9, SRPK1, SRPK2, SRPRA, SRRD, SRRM1, SRRM2, SRRM5, SRRT, SRSF1, SRSF10, SRSF11, SRSF2, SRSF3, SRSF4, SRSF6, SRSF7,
SRSF8, SRSF9, SRXN1, SS18, SS18L2, SSBP1, SSBP2, SSBP4, SSC5D, SSH1, SSH2, SSMEM1, SSNA1, SSR4, SSRP1, SSTR2, SSU72, SSUH2, SSX2IP, ST13, ST18, ST20, ST3GAL4, ST3GAL5, ST3GAL6,
ST6GAL1, ST6GALNAC1, ST6GALNAC4, ST7, ST8SIA4, ST8SIA6, STAG1, STAG2, STAM, STAM2, STAMBP, STAP1, STAP2, STAR, STARD10, STARD3NL, STARD4, STARD5, STARD6, STARD7, STARD9, STAT1, STAT2, STAT3, STAT5A,
STAT5B, STAT6, STAU1, STAU2, STEEP1, STIL, STIM2, STIP1, STK10, STK11IP, STK16, STK17A, STK17B, STK26, STK3, STK32B, STK35, STK36, STK38L, STK4, STK40, STKLD1, STMN3, STMP1, STN1,
STOM, STOML2, STPG1, STRADA, STRADB, STRAP, STRIP1, STRIP2, STRN, STRN3, STRN4, STT3B, STUB1, STX10, STX12, STX16, STX16-NPEPL1, STX18, STX1B, STX2, STX5, STX6, STX7, STXBP3, STXBP5,
STYK1, STYX, STYXL1, SUB1, SUCLA2, SUCNR1, SUCO, SUDS3, SUGCT, SUGP2, SUGT1, SULT6B1, SUMF1, SUMF2, SUMO1, SUMO2, SUN2, SUOX, SUPT16H, SUPT3H, SUPT4H1, SUPT5H, SUPT6H, SUPT7L, SUPV3L1,
SURF1, SURF2, SUSD1, SUSD3, SUSD4, SUZ12, SV2B, SVBP, SVIP, SWI5, SWSAP1, SWT1, SYAP1, SYCE2, SYCE3, SYCN, SYCP2, SYCP2L, SYF2, SYMPK, SYNCRIP, SYNGAP1, SYNGR3, SYNGR4, SYNJ1,
SYNJ2, SYPL1, SYPL2, SYS1, SYS1-DBNDD2, SYT11, SYT7, SYVN1, SZRD1, SZT2, TAB1, TAB2, TACO1, TADA1, TADA3, TAF1, TAF10, TAF11, TAF12, TAF13, TAF1A, TAF1B, TAF1D, TAF2, TAF3,
TAF4, TAF4B, TAF5, TAF5L, TAF6, TAF6L, TAF8, TAF9B, TAFA2, TAFAZZIN, TAGLN2, TAL1, TAMM41, TAOK1, TAOK3, TAP1, TAP2, TAPBP, TARBP2, TARDBP, TARS1, TARS2, TAS1R1, TAS2R14, TASOR,
TASOR2, TATDN3, TAX1BP1, TBC1D10A, TBC1D10C, TBC1D12, TBC1D13, TBC1D14, TBC1D15, TBC1D17, TBC1D2, TBC1D20, TBC1D22A, TBC1D22B, TBC1D23, TBC1D25, TBC1D31, TBC1D32, TBC1D4, TBC1D7, TBC1D8, TBC1D9B, TBCC, TBCD, TBCE,
TBCK, TBK1, TBKBP1, TBL1X, TBL2, TBL3, TBP, TBX1, TBX18, TBX6, TBXA2R, TBXAS1, TCAF1, TCAIM, TCEA1, TCEAL8, TCEAL9, TCEANC, TCEANC2, TCERG1, TCF12, TCF25, TCF3, TCF4, TCF7L2,
TCFL5, TCHP, TCN2, TCP1, TCP11L2, TCTN1, TDG, TDP1, TDP2, TEAD1, TEAD2, TEAD3, TEC, TECPR1, TECPR2, TEDC1, TEDC2, TEFM, TELO2, TEN1, TENT2, TENT4A, TENT5A, TENT5B, TENT5C,
TEP1, TEPSIN, TERB2, TESK1, TESK2, TESMIN, TESPA1, TET1, TET3, TEX10, TEX11, TEX14, TEX15, TEX19, TEX2, TEX30, TEX9, TFAM, TFAP4, TFB1M, TFB2M, TFCP2, TFDP1, TFE3, TFEB,
TFIP11, TFPT, TFRC, TGFB1, TGFB2, TGFB3, TGFBR1, TGFBRAP1, TGIF1, TGIF2, TGIF2-RAB5IF, TGM2, TGOLN2, TGS1, THADA, THAP1, THAP11, THAP2, THAP3, THAP5, THAP6, THAP7, THAP9, THBD, THBS3,
THEM4, THEM6, THOC1, THOC2, THOC5, THOC6, THOC7, THOP1, THRAP3, THRB, THRSP, THTPA, THUMPD1, THUMPD2, THUMPD3, TIA1, TIAL1, TIAM1, TICAM1, TICAM2, TICRR, TIGD1, TIGD2, TIGD3, TIGD4,
TIGD5, TIGD6, TIGD7, TIMELESS, TIMM10, TIMM10B, TIMM13, TIMM17A, TIMM17B, TIMM22, TIMM23, TIMM29, TIMM44, TIMM8B, TIMM9, TIMMDC1, TIMP1, TINF2, TIPARP, TIPE1, TIPIN, TIPRL, TIRAP, TJAP1, TJP3,
TK1, TK2, TKFC, TKT, TLCD1, TLCD3B, TLCD4, TLCD4-RWDD3, TLCD5, TLE2, TLE3, TLE6, TLK1, TLN1, TLNRD1, TLR1, TLR5, TLR6, TM2D1, TM2D2, TM2D3, TM4SF19, TM6SF1, TM7SF3, TM9SF1,
TM9SF3, TM9SF4, TMA16, TMBIM1, TMBIM6, TMC6, TMC7, TMC8, TMCC2, TMCC3, TMCO1, TMCO4, TMCO6, TMED1, TMED2, TMED5, TMED7, TMEFF1, TMEM106B, TMEM116, TMEM120B, TMEM123, TMEM126A, TMEM126B, TMEM127,
TMEM128, TMEM130, TMEM131L, TMEM135, TMEM138, TMEM140, TMEM143, TMEM144, TMEM14B, TMEM14C, TMEM150B, TMEM156, TMEM160, TMEM164, TMEM165, TMEM167B, TMEM168, TMEM169, TMEM175, TMEM179B, TMEM18, TMEM182, TMEM183A, TMEM184B, TMEM186,
TMEM187, TMEM198, TMEM205, TMEM208, TMEM209, TMEM214, TMEM217, TMEM218, TMEM221, TMEM222, TMEM230, TMEM232, TMEM242, TMEM245, TMEM247, TMEM248, TMEM25, TMEM253, TMEM255B, TMEM256, TMEM256-PLSCR3, TMEM258, TMEM259, TMEM263, TMEM267,
TMEM268, TMEM272, TMEM35B, TMEM37, TMEM38A, TMEM38B, TMEM39A, TMEM39B, TMEM41A, TMEM41B, TMEM44, TMEM50B, TMEM59, TMEM60, TMEM62, TMEM63A, TMEM63B, TMEM65, TMEM67, TMEM68, TMEM69, TMEM70, TMEM74B, TMEM79, TMEM86A,
TMEM87A, TMEM87B, TMEM8B, TMEM9, TMEM91, TMEM94, TMEM97, TMF1, TMPO, TMPPE, TMPRSS9, TMSB10, TMSB4X, TMTC3, TMUB1, TMUB2, TMX2, TNFAIP1, TNFAIP2, TNFAIP3, TNFAIP8, TNFRSF10A, TNFRSF10B, TNFRSF10C, TNFRSF12A,
TNFRSF13C, TNFRSF19, TNFRSF1A, TNFRSF21, TNFRSF8, TNFSF10, TNFSF4, TNFSF9, TNIK, TNIP1, TNIP2, TNK2, TNKS, TNKS2, TNNI3, TNNT1, TNPO1, TNPO2, TNPO3, TNRC18, TNRC6C, TNS1, TNS2, TOB1, TOB2,
TOE1, TOGARAM1, TOMM20, TOMM22, TOMM34, TOMM40, TOMM40L, TOMM5, TOMM6, TOMM70, TONSL, TOP2A, TOP2B, TOP3B, TOP6BL, TOPBP1, TOPORS, TOR1A, TOR1AIP1, TOR1AIP2, TOR1B, TOR4A, TOX2, TOX4, TP53,
TP53BP1, TP53BP2, TP53I13, TP53I3, TP53INP2, TP53RK, TPD52L2, TPI1, TPK1, TPM3, TPM4, TPMT, TPP1, TPP2, TPR, TPRA1, TPRKB, TPT1, TRA2A, TRA2B, TRABD2A, TRADD, TRAF4, TRAF5, TRAF6,
TRAF7, TRAIP, TRAK1, TRAK2, TRAM1, TRAP1, TRAPPC1, TRAPPC10, TRAPPC12, TRAPPC13, TRAPPC14, TRAPPC2, TRAPPC2B, TRAPPC3, TRAPPC4, TRAPPC5, TRAPPC6A, TRAPPC6B, TRAPPC8, TRAPPC9, TRDC, TRDMT1, TREML2, TRERF1, TREX2,
TRGV1, TRIAP1, TRIB1, TRIB2, TRIB3, TRIM21, TRIM24, TRIM25, TRIM27, TRIM28, TRIM3, TRIM32, TRIM33, TRIM35, TRIM37, TRIM38, TRIM39, TRIM4, TRIM41, TRIM46, TRIM52, TRIM56, TRIM58, TRIM6, TRIM6-TRIM34,
TRIM63, TRIM67, TRIM69, TRIM7, TRIM8, TRIP10, TRIP11, TRIP12, TRIP4, TRIP6, TRIQK, TRIR, TRIT1, TRMO, TRMT1, TRMT10A, TRMT10C, TRMT11, TRMT112, TRMT13, TRMT2A, TRMT44, TRMT5, TRMT6, TRMT61B,
TRNAU1AP, TRNT1, TRPC1, TRPC4AP, TRPM4, TRPM7, TRPS1, TRPT1, TRUB1, TRUB2, TSC1, TSC2, TSC22D1, TSC22D2, TSC22D4, TSEN15, TSEN34, TSEN54, TSFM, TSGA10, TSHZ1, TSHZ2, TSKU, TSLIG1, TSLIG2,
TSLIG3A, TSLIG3B, TSLIG3C, TSN, TSNARE1, TSNAX, TSNAX-DISC1, TSNAXIP1, TSPAN10, TSPAN13, TSPAN16, TSPAN2, TSPAN31, TSPOAP1, TSPYL1, TSPYL2, TSPYL4, TSR1, TSSC4, TSSK2, TSSK3, TSSK6, TSTD2, TTC1, TTC12,
TTC13, TTC14, TTC16, TTC17, TTC19, TTC21A, TTC21B, TTC22, TTC27, TTC28, TTC3, TTC31, TTC32, TTC33, TTC38, TTC39A, TTC4, TTC5, TTC6, TTC7A, TTC8, TTC9C, TTF2, TTI1, TTI2,
TTL, TTLL1, TTLL11, TTLL12, TTLL13, TTLL7, TTN, TTYH2, TUBA1A, TUBA1B, TUBA1C, TUBA4A, TUBAL3, TUBB, TUBB1, TUBB2A, TUBB4A, TUBB4B, TUBB8, TUBGCP3, TUBGCP5, TUBGCP6, TUFM, TUFT1, TULP2,
TULP4, TUSC3, TUT1, TUT7, TVP23B, TWF2, TXLNA, TXLNB, TXN, TXN2, TXNDC11, TXNDC12, TXNDC16, TXNDC2, TXNIP, TXNL1, TXNL4A, TXNRD2, TYK2, TYMS, TYROBP, TYSND1, TYW2, TYW3, TYW5,
U2AF2, U2SURP, UBA2, UBA3, UBA5, UBA52, UBA6, UBAC2, UBALD1, UBALD2, UBAP1, UBAP2, UBASH3A, UBB, UBC, UBE2A, UBE2B, UBE2D2, UBE2D3, UBE2D4, UBE2E1, UBE2F, UBE2F-SCLY, UBE2G1, UBE2G2,
UBE2H, UBE2I, UBE2J2, UBE2K, UBE2L6, UBE2M, UBE2N, UBE2O, UBE2Q1, UBE2Q2, UBE2R2, UBE2S, UBE2T, UBE2V2, UBE2W, UBE2Z, UBE3B, UBE4A, UBE4B, UBFD1, UBIAD1, UBL7, UBLCP1, UBN1, UBN2,
UBOX5, UBQLN1, UBQLN2, UBQLN4, UBR1, UBR2, UBR4, UBR5, UBR7, UBTD1, UBTD2, UBTF, UBXN1, UBXN10, UBXN2A, UBXN4, UBXN6, UCHL3, UCHL5, UCK2, UCKL1, UCP2, UCP3, UEVLD, UFD1,
UFL1, UFM1, UFSP1, UFSP2, UGCG, UGGT1, UGP2, UIMC1, ULBP1, ULK3, ULK4, UMAD1, UMPS, UNC13B, UNC13D, UNC45A, UNC50, UNC93B1, UNK, UPF1, UPF2, UPF3A, UPP1, UPP2, UPRT,
UQCC1, UQCC4, UQCC5, UQCC6, UQCR11, UQCRC1, UQCRC2, UQCRFS1, UQCRH, UQCRQ, URB1, URB2, URGCP, URM1, UROD, UROS, USB1, USE1, USF1, USH1G, USO1, USP1, USP11, USP12, USP14,
USP15, USP16, USP17L24, USP2, USP20, USP21, USP22, USP24, USP27X, USP28, USP3, USP30, USP32, USP34, USP35, USP36, USP37, USP38, USP4, USP42, USP45, USP47, USP48, USP49, USP5,
USP51, USP53, USP54, USP6NL, USP8, USP9X, USPL1, UST, UTP14A, UTP15, UTP18, UTP23, UTP25, UTP3, UTS2B, UVRAG, UXT, VAC14, VAMP2, VAMP3, VAMP4, VAMP7, VAMP8, VANGL1, VAPA,
VARS1, VARS2, VASN, VASP, VAV1, VAV2, VCL, VCP, VCPIP1, VCPKMT, VDAC1, VDAC2, VDR, VEGFA, VEPH1, VEZF1, VEZT, VILL, VIM, VIPAS39, VIPR2, VIRMA, VMA12, VMA22, VMAC,
VMP1, VOPP1, VPS11, VPS13A, VPS13B, VPS13D, VPS18, VPS25, VPS26A, VPS26B, VPS26C, VPS28, VPS29, VPS33A, VPS33B, VPS35, VPS37A, VPS37B, VPS37D, VPS39, VPS45, VPS4A, VPS4B, VPS50, VPS51,
VPS52, VPS54, VPS72, VPS8, VRK1, VRK3, VRTN, VSIG10L, VSIR, VSTM2L, VSTM4, VTA1, VTI1A, VTN, VWA5A, VWA7, VWA8, VWDE, VXN, WAC, WARS1, WARS2, WASF1, WASF2, WASHC2C,
WASHC3, WASHC5, WASL, WBP1L, WBP2, WBP4, WDFY1, WDFY2, WDFY3, WDFY4, WDHD1, WDPCP, WDR1, WDR11, WDR12, WDR18, WDR19, WDR20, WDR24, WDR25, WDR26, WDR27, WDR31, WDR33, WDR36,
WDR37, WDR38, WDR4, WDR43, WDR44, WDR47, WDR48, WDR53, WDR55, WDR59, WDR5B, WDR62, WDR7, WDR70, WDR74, WDR75, WDR76, WDR81, WDR82, WDR83, WDR83OS, WDR91, WDR93, WDSUB1, WEE1,
WFDC3, WHAMM, WHR1, WIPI1, WIPI2, WIZ, WNK1, WNK4, WNT1, WNT10A, WNT2B, WNT3, WRAP53, WSB1, WSB2, WT1, WWC3, WWOX, WWP1, WWP2, XAB2, XBP1, XIAP, XK, XKR6,
XKR9, XPNPEP3, XPO1, XPO5, XPO6, XPO7, XPOT, XRCC2, XRCC4, XRCC5, XRCC6, XRN1, XRN2, XRRA1, XXYLT1, XYLB, YAE1, YAF2, YARS1, YARS2, YBEY, YBX1, YDJC, YEATS4, YES1,
YIF1B, YIPF2, YIPF3, YIPF4, YIPF7, YJU2, YJU2B, YKT6, YLPM1, YME1L1, YOD1, YPEL4, YPEL5, YRDC, YTHDC1, YTHDC2, YTHDF1, YTHDF2, YTHDF3, YWHAB, YWHAE, YWHAG, YWHAH, YWHAQ, YWHAZ,
YY1, YY1AP1, ZAR1L, ZBED1, ZBED11, ZBED4, ZBED5, ZBED6, ZBED8L, ZBTB10, ZBTB11, ZBTB12, ZBTB14, ZBTB17, ZBTB18, ZBTB20, ZBTB21, ZBTB22, ZBTB25, ZBTB26, ZBTB34, ZBTB35, ZBTB37, ZBTB4, ZBTB41,
ZBTB42, ZBTB44, ZBTB45, ZBTB47, ZBTB49, ZBTB5, ZBTB6, ZBTB7B, ZBTB7C, ZBTB9, ZC2HC1A, ZC2HC1B, ZC2HC1C, ZC3H10, ZC3H11A, ZC3H13, ZC3H15, ZC3H18, ZC3H3, ZC3H4, ZC3H6, ZC3H7A, ZC3H7B, ZC3HAV1, ZC3HC1,
ZCCHC10, ZCCHC17, ZCCHC2, ZCCHC24, ZCCHC3, ZCCHC4, ZCCHC7, ZCCHC8, ZCCHC9, ZCRB1, ZCWPW1, ZCWPW2, ZDHHC12, ZDHHC17, ZDHHC18, ZDHHC2, ZDHHC24, ZDHHC3, ZDHHC4, ZDHHC5, ZDHHC6, ZDHHC7, ZDHHC9, ZEB1, ZEB2,
ZFAND1, ZFAND2A, ZFAND2B, ZFAND3, ZFAND5, ZFAND6, ZFAT, ZFHX3, ZFP36, ZFP36L1, ZFP36L2, ZFP37, ZFP62, ZFP64, ZFP69, ZFP69B, ZFP82, ZFP91, ZFP91-CNTF, ZFPL1, ZFTRAF1, ZFYVE1, ZFYVE16, ZFYVE26, ZFYVE27,
ZFYVE28, ZFYVE9, ZGRF1, ZHX1-C8orf76, ZKSCAN2, ZKSCAN3, ZKSCAN4, ZKSCAN5, ZKSCAN8, ZMAT1, ZMIZ1, ZMIZ2, ZMPSTE24, ZMYM2, ZMYM3, ZMYM4, ZMYM5, ZMYM6, ZMYND19, ZMYND8, ZNF10, ZNF106, ZNF117, ZNF12, ZNF121,
ZNF142, ZNF143, ZNF146, ZNF148, ZNF160, ZNF165, ZNF169, ZNF18, ZNF180, ZNF181, ZNF182, ZNF184, ZNF189, ZNF19, ZNF2, ZNF200, ZNF202, ZNF205, ZNF207, ZNF212, ZNF213, ZNF215, ZNF217, ZNF221, ZNF227,
ZNF23, ZNF25, ZNF250, ZNF253, ZNF260, ZNF263, ZNF266, ZNF268, ZNF274, ZNF276, ZNF280A, ZNF280B, ZNF280C, ZNF280D, ZNF281, ZNF282, ZNF284, ZNF292, ZNF3, ZNF30, ZNF300, ZNF302, ZNF311, ZNF317, ZNF319,
ZNF321P, ZNF326, ZNF335, ZNF33A, ZNF33B, ZNF34, ZNF341, ZNF343, ZNF346, ZNF347, ZNF35, ZNF358, ZNF367, ZNF382, ZNF383, ZNF384, ZNF391, ZNF394, ZNF395, ZNF397, ZNF398, ZNF404, ZNF407, ZNF408, ZNF41,
ZNF410, ZNF414, ZNF420, ZNF425, ZNF426, ZNF428, ZNF432, ZNF436, ZNF438, ZNF440, ZNF441, ZNF449, ZNF451, ZNF460, ZNF462, ZNF473, ZNF48, ZNF484, ZNF487, ZNF490, ZNF496, ZNF500, ZNF501, ZNF503, ZNF510,
ZNF511, ZNF511-PRAP1, ZNF512, ZNF514, ZNF517, ZNF518A, ZNF518B, ZNF521, ZNF524, ZNF526, ZNF543, ZNF547, ZNF548, ZNF554, ZNF555, ZNF557, ZNF561, ZNF562, ZNF565, ZNF57, ZNF571, ZNF572, ZNF576, ZNF579, ZNF580,
ZNF581, ZNF582, ZNF585B, ZNF587B, ZNF589, ZNF592, ZNF593, ZNF594, ZNF596, ZNF598, ZNF599, ZNF608, ZNF609, ZNF613, ZNF616, ZNF619, ZNF620, ZNF621, ZNF622, ZNF623, ZNF628, ZNF629, ZNF639, ZNF641, ZNF644,
ZNF646, ZNF655, ZNF668, ZNF669, ZNF670, ZNF670-ZNF695, ZNF674, ZNF675, ZNF684, ZNF687, ZNF688, ZNF691, ZNF692, ZNF696, ZNF706, ZNF707, ZNF710, ZNF718, ZNF721, ZNF736, ZNF74, ZNF740, ZNF75A, ZNF75D, ZNF76,
ZNF764, ZNF768, ZNF77, ZNF770, ZNF771, ZNF773, ZNF775, ZNF777, ZNF778, ZNF780A, ZNF780B, ZNF783, ZNF785, ZNF787, ZNF789, ZNF79, ZNF791, ZNF8, ZNF805, ZNF808, ZNF816, ZNF821, ZNF827, ZNF83, ZNF830,
ZNF837, ZNF839, ZNF841, ZNF843, ZNF852, ZNF865, ZNF888, ZNF891, ZNF92, ZNFX1, ZNHIT1, ZNHIT2, ZNHIT3, ZNHIT6, ZNRD2, ZNRF1, ZNRF2, ZNRF3, ZPR1, ZRANB2, ZRANB3, ZRSR2, ZSCAN12, ZSCAN2, ZSCAN21,
ZSCAN22, ZSCAN25, ZSCAN26, ZSCAN29, ZSCAN30, ZSCAN5A, ZSCAN9, ZSWIM3, ZSWIM4, ZSWIM7, ZSWIM8, ZSWIM9, ZW10, ZWILCH, ZYG11A, ZYX, ZZEF1, ZZZ3

Transcription factor: NBN (nibrin)
